Gene list: sah
Species: Homo sapiens
Database: Harmonizome dataset GeneRIF Biological Term Annotations
Set type: biological term
Association: gene-biological term associations from literature-supported statements describing functions of genes
Measurement: association by literature curation

Genes (11):
- DNMT3B (DNA methyltransferase 3 beta)
- ACSM1 (acyl-CoA synthetase medium chain family member 1)
- AHCY (adenosylhomocysteinase)
- MBD2 (methyl-CpG binding domain protein 2)
- DNMT3A (DNA methyltransferase 3 alpha)
- SIVA1 (SIVA1 apoptosis inducing factor)
- NOS3 (nitric oxide synthase 3)
- APOE (apolipoprotein E)
- IL6 (interleukin 6)
- GPX1 (glutathione peroxidase 1)
- ACSM3 (acyl-CoA synthetase medium chain family member 3)
